# 5-diphosphoinositol pentakisphosphate 1-kinase activity

Organism: Xenopus tropicalis
Source: Gene Ontology annotations
Aspect: molecular function
Evidence codes: IBA biological aspect of ancestor; IEA electronic annotation

Catalysis of the reaction: ATP + 1D-myo-inositol 5-diphosphate pentakisphosphate = ADP + 1D-myo-inositol bisdiphosphate tetrakisphosphate.

Genes annotated directly (2):
- ppip5k1 (diphosphoinositol pentakisphosphate kinase 1): enables, IEA
- ppip5k2 (diphosphoinositol pentakisphosphate kinase 2): enables, IEA; IBA

Identifier: GO:0033857
Parent terms: is a diphosphoinositol pentakisphosphate kinase activity
